Disease: kyphomelic dysplasia, Itai-Ikegawa type
Species: Drosophila melanogaster
Database: Alliance of Genome Resources disease annotations
Description: A bone development disease characterized by small thorax, bent long bones, short stature, and common facial dysmorphisms that has material basis in heterozygous mutation in the KIF5B gene on chromosome 10p11.
Identifier: DOID:0070799
Synonyms: KDII
Parent terms: is a autosomal dominant disease; is a bone development disease; is a Craniofacial Abnormalities
Evidence codes: IEA electronic annotation

Associated genes (1):
- Khc (Kinesin heavy chain): implicated via orthology, IEA based on KIF5B (Hsa)
